# CANL

Organism: Pristionchus pacificus
Source: WormBase anatomy annotations

Process runs along excretory canal, no synapses, essential for survival

Genes expressed here (1):
- Ppa-hsd-2: WBPaper00061385

Identifier: WBbt:0004949
Parent terms: is a CAN
